Organism: Canis lupus familiaris
Source: Gene Ontology annotations
Aspect: biological process
Evidence codes: IEA electronic annotation

Genes annotated directly: involved in, IEA (6):
BMAL1, CLOCK, FKBP1B, NPAS2, RYR2, SELENOS

GO term: response to redox state
Any process that results in a change in state or activity of a cell or an organism (in terms of movement, secretion, enzyme production, gene expression, etc.) as a result of a stimulus indicating redox state. Redox state refers to the balance of oxidized versus reduced forms of electron donors and acceptors in an organelle, cell or organ; plastoquinone, glutathione (GSH/GSSG), and nicotinamide nucleotides (NAD+/NADH and NADP+/NADPH) are among the most important.
Identifier: GO:0051775
Synonyms: redox signal response
Parent terms: is a response to stimulus
